Set: HP_MANIA
Species: Homo sapiens
Database: MSigDB 2026.2.Hs, Human Phenotype Ontology
Description: Mania. A state of abnormally elevated or irritable mood, arousal, and/or energy levels. []
Exact source: HP:0100754

Members (6):
- ARHGEF15 (Rho guanine nucleotide exchange factor 15)
- ARMC5 (armadillo repeat containing 5)
- GNAS (GNAS complex locus)
- KDM1A (lysine demethylase 1A)
- PRNP (prion protein (Kanno blood group))
- SLC25A13 (solute carrier family 25 member 13)
